microRNA set: gastrulation (GO:0007369)
Species: Rattus norvegicus
Database: miEAA, GO Annotations indirect mature

microRNAs (12):
- rno-miR-146a-5p
- rno-miR-34a-5p
- rno-miR-30e-5p
- rno-miR-30a-5p
- rno-miR-130a-3p
- rno-miR-290
- rno-miR-181a-5p
- rno-miR-30c-5p
- rno-miR-29a-3p
- rno-miR-30b-5p
- rno-miR-382-5p
- rno-miR-133a-5p
